Dystonia 38, susceptibility to
Homo sapiens, Rat Genome Database disease ontology annotations

An autosomal dominant disorder characterized by the onset of focal dystonia in childhood or the early teenage years. Conferred by heterozygous mutation in the ATP5F1B gene on chromosome 12q13.

Identifier: DOID:9009429
Synonyms: DYT38
Parent terms: is a dystonia
Evidence codes: IAGP association of genotype and phenotype

Genes annotated directly (1):
- ATP5F1B (ATP synthase F1 subunit beta): IAGP from ClinVar; IAGP from OMIM
